GO term: L-cysteine biosynthetic process
Species: Caenorhabditis elegans
Database: Gene Ontology annotations
Description: The chemical reactions and pathways resulting in the formation of L-cysteine, 2-amino-3-mercaptopropanoic acid.
Identifier: GO:0019344
Synonyms: cysteine anabolism; cysteine biosynthesis; cysteine formation; cysteine synthesis
Parent terms: is a sulfur amino acid biosynthetic process; is a serine family amino acid biosynthetic process; is a proteinogenic amino acid biosynthetic process
Aspect: biological process
Evidence codes: IBA biological aspect of ancestor; IDA direct assay; IEA electronic annotation

Genes annotated directly (5):
- cbl-1 (cystathionine gamma-lyase;plant cystathionine gamma-synthase): involved in, IEA
- cysl-1 (Cysteine synthase 1): involved in, IDA PMID:24100226; IEA; IBA
- cysl-2 (Bifunctional L-3-cyanoalanine synthase/cysteine synthase): involved in, IDA PMID:24100226; IEA; IBA
- cysl-3 (Cysteine synthase 3): involved in, IDA PMID:24100226; IEA; IBA
- cysl-4 (Cysteine synthase): involved in, IEA; IBA

Genes annotated directly: involved in, IBA; IEA (8):
cbs-1, cbs-2, cth-1, cth-2, cyts-1, F13B12.4, F59A7.7, T25D3.3
